Organism: Homo sapiens
Source: Harmonizome dataset GeneRIF Biological Term Annotations
Set type: biological term
Association: gene-biological term associations from literature-supported statements describing functions of genes
Measurement: association by literature curation

Genes (8):
ADIPOQ, ANGPT1, ANGPT2, HS6ST1, HS6ST2, RETNLB, TFR2, TFRC

Set: nonreducing
